phospholipase binding
Homo sapiens, miEAA, miRPathDB GO Molecular function mature

microRNAs (4):
hsa-miR-200b-3p, hsa-miR-200c-3p, hsa-miR-429, hsa-miR-630
